GO term: actin filament debranching activity
Species: Candida albicans SC5314
Database: Gene Ontology annotations
Description: Binding to an actin filament and promoting the dissociation of an actin filament branch.
Identifier: GO:0140775
Synonyms: actin debranching activity
Parent terms: is a protein-containing complex destabilizing activity
Aspect: molecular function
Evidence codes: IEA electronic annotation

Genes annotated directly (1):
- COF1 (cofilin): enables, IEA
